# SHOX2 (SHOX homeobox 2)

Organism: Homo sapiens
Source: ChEA3 tissue library, innate immunity
Content: genes co-expressed with the factor in samples of this tissue

Co-expressed genes (300):
MAGEB2, COL9A2, OTX1, PPP1R2P4, HMGA1P1, KNOP1P1, PRR32, CITED4, INAVA, YBX1P1, ZFP69B, CYP19A1, NBPF4, NKX6-1, XAGE1A, APOC2, ZNF280A, ZMPSTE24, C3orf80, CCL21, AGT, CAP1, CARS1P2, NFYC, FOXL2,
DMRT2, NKX2-4, ERMAP, ISM1, TWIST1, XAGE1B, DYNLT5, HMGA1, ALX4, SP9, PCDHGA11, AR, DCAF12L1, NT5C1A, NOMO1, CTD-2620I22.2, SPA17, VAV3, SMAP2, FOXE1, SQLE, SPNS2, KCNQ4, RP11-550F7.1, RP11-201K10.3,
YBX1, SPATA31F3, CTPS1, SATB2, AC255361.1, RP11-685B14.3, ULBP2, SPATA9, ADAMTS8, PPT1, CSPG4P13, PINLYP, TMTC1, RP11-726G23.10, FOXJ3, NBPF6, SLC22A31, ZFP69, RFX8, B4GALT3, TBX18, ZNF684, BARX1, BMP8B, HDGF,
PTGS1, TRPM8, MSL3B, OXCT2, PABPC4, RP5-1052I5.2, HMGN2P6, DMRT3, SHANK1, TDO2, PKDCC, TBX20, XK, P3H1, EXO5, FAM91A3P, GLUD2, NTSR1, SLC39A14, SZT2, RLF, LANCL3, ROBO4, SLC20A1, SPATA31F2P,
MYEOV, RP11-314A20.1, RP11-3J10.7, MFSD2A, PRR16, MLNR, TXNP5, CSPG4, TRIT1, LRRC3B, MTSS1, CDC42SE1, ABCC6, CPNE2, SLC25A24P2, KLHL38, DUSP9, NBPF22P, HSPE1P3, ADAMTS15, ADCY8, MAP3K7CL, UCN2, RP11-488L18.4, RPS6KA2,
HSPB7, RGS13, TAF5L, PPFIBP1, MEIOB, PPCS, PCDHB6, RP11-488L18.6, GABRR2, POP1, BHLHE22, NOMO2, CMYA5, DUSP7, ATP8B2, MMP14, FXYD6P2, PCM1, UBE2Q1, NKX3-2, ALKAL1, SYNJ2, ISG20L2, EI24, SRF,
TMT1B, FBXO28, NOMO3, XRCC1, PRRC2A, WDR3, RP11-403I13.9, GANAB, GPATCH4, ARHGAP30, ITGA5, COX6A1P2, PPIE, RTL3, EPRS1, SLC45A3, VASP, AKAP8P1, ULBP3, PCDHB8, FAM216B, PEX5L, RP11-889L3.4, GPC3, WT1,
FTH1P15, TBL2, ZNF117, TBX15, RP11-603J24.9, SPRY2, RXFP1, MAK16, HMGN2P3, AHCTF1, KDM4A, CD109, ERLIN2, RP11-353N4.5, MYO1E, MBL1P, FOXD1, SLC20A2, RPL13AP5, UTP25, VSIG2, ZNF697, LASP1, PTPN7, APBB1IP,
RAB11FIP5, FAM86B3P, PCSK6, RPL12P38, ENTR1P2, RARG, WIPF3, KCNIP2, NOL6, CDK6, DUSP6, DPEP1, PRAME, IGFBP3, KCNN2, WDR26, POLR3D, HEYL, LIMS1, MEF2D, RP11-347H15.1, EDEM3, SCMH1, RUMY3, PCDH20,
NSUN2, ERMP1, KIF17, ATF6B, RP11-415I12.2, BRD2, MID1IP1, PTGES3L-AARSD1, TFB2M, FAR2, STK10, PDE1B, TUT7, SSR2, TTC29, GGTLC4P, MSN, HEATR1, SDC2, MTND2P28, HYDIN2, GIPC3, CXorf51A, TRPC5OS, PRDX6,
HYOU1, STIP1, MYLK, DLX4, HDAC9, METAP1D, AMMECR1, XRN2, C5AR2, MCFD2, RASGRF1, NRGN, VARS1, TPM3, PPP6R1, SETDB1, GTSF1, CARNS1, CES2, MARVELD1, SACK1H, TNS3, RXRB, SASH1, LTV1,
RP3-342P20.2, ZNF202, ZNF318, GNRHR2P1, APOC4-APOC2, CCAR1, BAG6, PENK, ESYT2, DAP3, NRG1, SUN2, ZNF281, DLX1, FIBCD1, AMY1C, BRIX1, CERS2, MFSD2B, PRR15L, ZC3H11A, SHC1, HSD3BP5, FANCE, PACSIN2
